Organism: Rattus norvegicus
Source: Gene Ontology annotations
Aspect: biological process
Evidence codes: ISO sequence orthology

Genes annotated directly (1):
- Pou4f1 (POU class 4 homeobox 1): acts upstream of or within, ISO

Further genes annotated to more specific terms (11):
- Onecut2 (one cut homeobox 2)
- Isl1 (ISL LIM homeobox 1)
- Hoxd10 (homeo box D10)
- Hand2 (heart and neural crest derivatives expressed 2)
- Vcam1 (vascular cell adhesion molecule 1)
- Slc25a46 (solute carrier family 25, member 46)
- Pmp22 (peripheral myelin protein 22)
- Tbce (tubulin folding cofactor E)
- Hoxd9 (homeo box D9)
- Ntrk2 (neurotrophic receptor tyrosine kinase 2)
- Nefh (neurofilament heavy chain)

GO term: peripheral nervous system neuron differentiation
The process in which a relatively unspecialized cell acquires specialized features of a neuron whose cell body resides in the peripheral nervous system.
Identifier: GO:0048934
Parent terms: is a neuron differentiation; part of peripheral nervous system development
Child terms with annotated genes: peripheral nervous system neuron development (11); cardiac neuron differentiation (1)
